Organism: Caenorhabditis elegans
Source: WormEnrichr library Coexpression Predicted GO Biological Process 2018
Set type: genes predicted for the term from their co-expression with genes already linked to it

Genes (73):
- nca-2 (Ion transport domain-containing protein)
- mek-1 (Dual specificity mitogen-activated protein kinase kinase mek-1)
- gcy-6 (Receptor-type guanylate cyclase gcy-6)
- lgc-38 (Gamma-aminobutyric acid receptor subunit beta)
- cls-3 (Protein CLASP-3)
- egl-47 (putative G-protein coupled receptor egl-47)
- unc-77 (Sodium leak channel NALCN)
- acr-19 (AcetylCholine Receptor)
- snt-4 (C2 domain-containing protein)
- F22F1.2 (non-specific serine/threonine protein kinase)
- npr-3 (Neuropeptide receptor 3)
- unc-80 (Protein unc-80)
- jnk-1 (Stress-activated protein kinase jnk-1)
- bug-1 (EGF-like domain-containing protein)
- cmk-1 (Calcium/calmodulin-dependent protein kinase type 1)
- rbf-1 (Rabphilin-1)
- dop-5 (G-protein coupled receptors family 1 profile domain-containing protein)
- rnp-1 (RNA-binding protein rnp-1)
- unc-79 (Uncoordinated protein 79)
- twk-43 (Potassium channel domain-containing protein)
- syd-1 (Rho GTPase-activating protein syd-1)
- rfgp-1 (ADP-ribosylation factor GTPase-activating protein 1)
- snt-3 (C2 domain-containing protein)
- lad-2 (Ig-like domain-containing protein;Neuroglian)
- unc-57 (Endophilin-A homolog)
- unc-104 (Kinesin-like protein unc-104)
- cpna-5 (Copine family protein 5)
- gar-1 (G-protein coupled receptors family 1 profile domain-containing protein;putative muscarinic acetylcholine receptor gar-1)
- gar-2 (G-protein coupled receptors family 1 profile domain-containing protein;Muscarinic acetylcholine receptor gar-2)
- dop-2 (Dopamine receptor 2)
- ccb-1 (Guanylate kinase/L-type calcium channel beta subunit domain-containing protein)
- che-12 (Crescerin-like protein che-12)
- qui-1 (Protein qui-1)
- mcp-1 (GDP-D-glucose phosphorylase 1)
- plc-1 (1-phosphatidylinositol 4,5-bisphosphate phosphodiesterase epsilon-1;Phosphoinositide phospholipase C)
- cal-4 (EF-hand domain-containing protein)
- ckk-1 (Calcium/calmodulin-dependent protein kinase kinase)
- gcy-23 (Receptor-type guanylate cyclase gcy-23)
- clip-1 (CAP-Gly domain-containing linker protein 1 homolog)
- ppfr-1 (Serine/threonine-protein phosphatase 4 regulatory subunit 1)
- daf-19 (RFX-like transcription factor daf-19)
- glr-5 (GLutamate Receptor family (AMPA))
- glc-3 (Ig-like domain-containing protein)
- unc-10 (Rab-3-interacting molecule unc-10)
- F10E7.9 (Amino acid permease/ SLC12A domain-containing protein)
- lgc-42 (Ligand-Gated ion Channel)
- nmr-1 (LITAF domain-containing protein)
- lgc-55 (Ligand-Gated ion Channel)
- mec-2 (Band 7 domain-containing protein;Mechanosensory protein 2)
- snt-5 (C2 domain-containing protein)
- srh-118 (Serpentine Receptor, class H)
- npr-18 (Neuropeptide receptor 18)
- unc-41 (Putative stoned B-like protein)
- ser-5 (G-protein coupled receptors family 1 profile domain-containing protein)
- srh-275 (Serpentine Receptor, class H)
- trk-1 (Protein kinase domain-containing protein)
- Y40B10A.9 (Lipase_GDSL domain-containing protein;Phospholipase B1, membrane-associated)
- unc-36 (Voltage-dependent calcium channel unc-36)
- lgc-57 (Glycine receptor subunit beta-type 4)
- lgc-53 (Neur_chan_memb domain-containing protein)
- cle-1 (Collagen alpha-1(XVIII) chain;Endostatin domain-containing protein;Fibronectin type-III domain-containing protein)
- avr-14 (Ig-like domain-containing protein;Neurotransmitter-gated ion-channel ligand-binding domain-containing protein)
- tyra-2 (Tyramine receptor tyra-2)
- cdk-14 (Protein kinase domain-containing protein)
- rab-37 (RAB family)
- mapk-15 (Mitogen-activated protein kinase 15)
- tag-180 (VWFA domain-containing protein)
- shc-1 (SHC-transforming protein homolog 1)
- snn-1 (ATP-grasp domain-containing protein)
- madd-4 (Protein madd-4)
- sol-1 (Suppressor of lurcher protein 1)
- cfap-20 (Cilia- and flagella-associated protein 20)
- pde-1 (Phosphodiesterase;putative 3',5'-cyclic phosphodiesterase pde-1)

Set: response to amino acid (GO:0043200)
